Agitation
Homo sapiens, Enrichr library DisGeNET

Set type: genes associated with a disease
Resource: https://www.disgenet.org

Genes (32):
- SUOX (sulfite oxidase)
- IGF1R (insulin like growth factor 1 receptor)
- EIF2S3 (eukaryotic translation initiation factor 2 subunit gamma)
- REST (RE1 silencing transcription factor)
- PDE11A (phosphodiesterase 11A)
- TREM2 (triggering receptor expressed on myeloid cells 2)
- LIN28A (lin-28 RNA binding posttranscriptional regulator A)
- HNF4A (hepatocyte nuclear factor 4 alpha)
- TOMM40 (translocase of outer mitochondrial membrane 40)
- PRKAR1A (protein kinase cAMP-dependent type I regulatory subunit alpha)
- NDST1 (N-deacetylase and N-sulfotransferase 1)
- PSEN1 (presenilin 1)
- ECE1 (endothelin converting enzyme 1)
- ABCA7 (ATP binding cassette subfamily A member 7)
- IRS1 (insulin receptor substrate 1)
- DEAF1 (DEAF1 transcription factor)
- PSEN2 (presenilin 2)
- SLC6A3 (solute carrier family 6 member 3)
- HNF1A (HNF1 homeobox A)
- WAC (WW domain containing adaptor with coiled-coil)
- GRN (granulin precursor)
- SORL1 (sortilin related receptor 1)
- GNAS (GNAS complex locus)
- AFF2 (ALF transcription elongation factor 2)
- SPAST (spastin)
- PAK3 (p21 (RAC1) activated kinase 3)
- HSD17B10 (hydroxysteroid 17-beta dehydrogenase 10)
- ADA2 (adenosine deaminase 2)
- DEFB1 (defensin beta 1)
- TSHR (thyroid stimulating hormone receptor)
- APP (amyloid beta precursor protein)
- CACNA1A (calcium voltage-gated channel subunit alpha1 A)
